Organism: Sulfolobus acidocaldarius DSM 639
Source: iModulonDB, dataset modulome
Method: independent component analysis of an RNA expression compendium
Expression variance explained: 0.42%

Member genes:
- IMPDH_1 (SACI_RS00195): CBS domain-containing protein [Function unknown]
- Saci_0198 (SACI_RS00955): thioredoxin domain-containing protein [Post-translational modification, protein turnover,and chaperones]
- Saci_0484 (SACI_RS02340): hypothetical protein
- Saci_0506 (SACI_RS02440): hypothetical protein
- Saci_0664 (SACI_RS03165): hypothetical protein [Replication, recombination and repair]
- Saci_1004 (SACI_RS04795): hypothetical protein
- Saci_1019 (SACI_RS04865): small multi-drug export protein [Function unknown]
- Saci_1065 (SACI_RS05085): ABC transporter permease
- btuD_6 (SACI_RS05090): ATP-binding cassette domain-containing protein [Inorganic ion transport and metabolism]
- bcp_1 (SACI_RS05365): peroxiredoxin [Post-translational modification, protein turnover,and chaperones]
- msrP (SACI_RS05730): sulfite oxidase-like oxidoreductase [Function unknown]
- SACI_RS07300: integrase [Function unknown]
- Saci_1707 (SACI_RS08155): extracellular solute-binding protein [Inorganic ion transport and metabolism]
- dps (SACI_RS08730): DNA polymerase, DNA protection protein DPS [Function unknown]
- Saci_1822 (SACI_RS08735): Rieske 2Fe-2S domain-containing protein (ferritin homolog), ROS-related [Inorganic ion transport and metabolism]
- Saci_1832 (SACI_RS08785): YkgJ family cysteine cluster protein [Function unknown]
- Saci_1850 (SACI_RS08875): membrane protein [Transcription]
- ytrA (SACI_RS08880): GntR family transcriptional regulator [Transcription]
- Saci_1931 (SACI_RS09315): hypothetical protein
- glpK2 (SACI_RS09830): glycerol kinase GlpK [Nucleotide transport and metabolism]
- adh_2 (SACI_RS09945): NAD(P)-dependent alcohol dehydrogenase [Energy production and conversion]
- Saci_2078 (SACI_RS10045): hypothetical protein
- Saci_2080 (SACI_RS10055): type II toxin-antitoxin system VapC family toxin [Function unknown]
- SACI_RS11760: quinol oxidase subunit 2 [Energy production and conversion]
- asd2 (SACI_RS10385): aspartate-semialdehyde dehydrogenase [Amino acid transport and metabolism]
- Saci_2175 (SACI_RS10515): hypothetical protein
- Saci_2214 (SACI_RS10705): hypothetical protein
- Saci_2219 (SACI_RS10730): hypothetical protein [Lipid transport and metabolism]
- rbr1 (SACI_RS10990): rubrerythrin [Energy production and conversion]
- glpC (SACI_RS10995): glycerol-3-phosphate dehydrogenase [Energy production and conversion]
- patZ (SACI_RS11050): GNAT family N-acetyltransferase [Transcription]
- Saci_2289 (SACI_RS11075): hotdog fold thioesterase [Secondary metabolites biosynthesis, transport, and catabolism]
- paaK (SACI_RS11080): phenylacetate--CoA ligase [Coenzyme transport and metabolism]
- Saci_2291 (SACI_RS11085): Zn-ribbon domain-containing OB-fold protein [Function unknown]
- Saci_2292 (SACI_RS11090): hypothetical protein
- hpaD (SACI_RS11105): 3,4-dihydroxyphenylacetate 2,3-dioxygenase, catechol 2,3-dioxygenase/lactoylglutathione lyase family enzyme [Amino acid transport and metabolism]
- Saci_2297 (SACI_RS11115): pirin family protein (family of iron-dependent cotranscription factors) [Function unknown]

iModulon: YtrA iModulon
Regulator: YtrA
Category: Other Functional
Overlap with the known regulon: precision 24%, recall 56%
